Organism: Canis lupus familiaris
Source: Gene Ontology annotations
Aspect: biological process
Evidence codes: IEA electronic annotation

Genes annotated directly (1):
- DPYD (dihydropyrimidine dehydrogenase): involved in, IEA

GO term: beta-alanine biosynthetic process
The chemical reactions and pathways resulting in the formation of beta-alanine (3-aminopropanoic acid), an achiral amino acid and an isomer of alanine. It occurs free (e.g. in brain) and in combination (e.g. in pantothenate) but it is not a constituent of proteins.
Identifier: GO:0019483
Synonyms: beta-alanine anabolism; beta-alanine biosynthesis; beta-alanine formation; beta-alanine synthesis
Parent terms: is a amino acid biosynthetic process; is a non-proteinogenic amino acid biosynthetic process
